SAGA complex
Macaca mulatta, Gene Ontology annotations

A SAGA-type histone acetyltransferase complex that deubiquitinates H2A and/or H2B. This complex is organized into several functional submodules: a structural core including the activator binding module and consisting of ADA1 or a homolog, members of the SPT and TAF protein families as well as promotor recruitment factor TRRAP/TRA1, a histone acetyltransferase (HAT) module consisting of GCN5/KAT2A or PCAF/KAT2B, ADA2, ADA3/NGG1, and SGF29 or homologues thereof, a histone deubiquitinase (DUB) module consisting of ATXN7/SGF73, ATXN7L3/SGF11, ENY2/SUS1 and USP22/UBP8 or homologues thereof, and in some taxa a splicing module consisting of SF3B3 and SF3B5 or homologues thereof (not in fungi). In budding yeast also contains Spt8 which distinguishes it from SAGA-like (SLIK) complex (GO:0046695).

Identifier: GO:0000124
Synonyms: Spt-Ada-Gcn5-acetyltransferase complex
Parent terms: is a SAGA-type complex; is a peptidase complex
Aspect: cellular component
Evidence codes: IBA biological aspect of ancestor; IEA electronic annotation

Genes annotated directly (1):
- TRRAP (transformation/transcription domain associated protein): part of, IBA

Genes annotated directly: part of, IEA (8):
KAT2A, SUPT3H, SUPT7L, TADA2B, TADA3, TAF12, TAF6, USP22

Genes annotated directly: part of, IBA; IEA (4):
- A0A1D5QCD4
- LOC100429227 (transcription factor SPT20 homolog-like 2)
- TAF10 (TATA-box binding protein associated factor 10)
- TAF5L (TATA-box binding protein associated factor 5 like)

Genes annotated directly: part of, IEA; IBA (6):
ATXN7L3, ENY2, SGF29, SUPT20H, TADA1, TAF6L
